Organism: Mus musculus
Source: MSigDB 2026.2.Mm, Mammalian Phenotype Ontology

Members (34):
- Aifm1 (apoptosis-inducing factor, mitochondrion-associated 1)
- Akap17b (A kinase anchor protein 17B)
- Aldh1a2 (aldehyde dehydrogenase family 1, subfamily A2)
- Aph1a (aph1 homolog A, gamma secretase subunit)
- Dll3 (delta like canonical Notch ligand 3)
- Fgfr1 (fibroblast growth factor receptor 1)
- Foxa2 (forkhead box A2)
- Foxo1 (forkhead box O1)
- Furin (furin, paired basic amino acid cleaving enzyme)
- Hand2 (heart and neural crest derivatives expressed 2)
- Hes7 (hes family bHLH transcription factor 7)
- Hira (histone cell cycle regulator)
- Huwe1 (HECT, UBA and WWE domain containing 1)
- Lfng (LFNG O-fucosylpeptide 3-beta-N-acetylglucosaminyltransferase)
- Lrp6 (low density lipoprotein receptor-related protein 6)
- Med12 (mediator complex subunit 12)
- Mesp1 (mesoderm posterior 1)
- Msgn1 (mesogenin 1)
- Nckap1 (NCK-associated protein 1)
- Nog (noggin)
- Notch1 (notch 1)
- Opa1 (OPA1, mitochondrial dynamin like GTPase)
- Pofut1 (protein O-fucosyltransferase 1)
- Prkar1a (protein kinase, cAMP dependent regulatory, type I, alpha)
- Rdh10 (retinol dehydrogenase 10 (all-trans))
- Rere (arginine glutamic acid dipeptide (RE) repeats)
- Ror2 (receptor tyrosine kinase-like orphan receptor 2)
- Shh (sonic hedgehog signaling molecule)
- Ssbp3 (single-stranded DNA binding protein 3)
- Stk11 (serine/threonine kinase 11)
- Vangl2 (VANGL planar cell polarity 2)
- Vcl (vinculin)
- Wnt5a (WNT family member 5A)
- Zeb2 (zinc finger E-box binding homeobox 2)

Set: MP_ABNORMAL_SOMITE_SIZE
atypical size of any of mesodermal clusters that are arranged segmentally along the anterior posterior axis of an embryo
Exact source: MP:0005222
